Organism: Saccharomyces cerevisiae S288C
Source: Saccharomyces Genome Database phenotype annotations

Genes whose perturbation gives this phenotype (4):
- CCH1 (calcium channel protein CCH1): null, classical genetics, arsenic resistance increased in the presence of calcium chloride; 50 mM PMID:22745270
- MID1 (Mid1p): null, classical genetics, arsenic resistance still decreased in the presence of calcium chloride; 50 mM PMID:22745270
- CRZ1 (DNA-binding transcription factor CRZ1): null, classical genetics, arsenic resistance increased in the presence of calcium chloride; 50 mM PMID:22745270
- YAP1 (DNA-binding transcription factor YAP1): null, classical genetics, arsenic resistance increased in the presence of calcium chloride; 50 mM PMID:22745270

Phenotype: resistance to chemicals: decreased (arsenic(3+))
Parent terms: is a resistance to chemicals: decreased
